Organism: Homo sapiens
Source: KEA3, prePPI library
Content: binding partners predicted by PrePPI

Interacting proteins (294):
SLC25A22, BRCA1, CDK2, PDZD7, YES1, SGK3, CHUK, CELF3, CLK1, CDC42BPG, KIT, SIK3, ACVR1C, MAST2, LMTK2, IRAK1, CDC42BPA, WNK3, ERBB3, FGFR4, ZAP70, MAP3K7, MAPK7, LIMK2, EPHA2,
ULK1, MAP3K9, NPAS4, GUCY2F, ACTC1, GLI1, MAP3K21, SOCS3, NOTCH4, PAK1, RND1, MEX3B, CAMK2G, MAPK11, MOS, STK39, LMTK3, TYRO3, NEK2, VRK1, WNK2, CAMK2A, MAP3K12, MAP4K1, RHOF,
NTRK1, TESK1, TRIB1, TRIB3, ESR1, BRSK2, FGFR3, INSRR, CDK14, ALK, CLK4, MAPKAPK5, IRS4, SLC25A13, RPS6KA1, CCNP, JAK3, YWHAE, TNIK, ANKRD34A, DYRK1B, ERBB4, PHKG1, ABL2, PLK2,
MAP3K8, MAST3, INSR, EPHA5, GSK3A, CLK3, MAPK1, RIPK3, FGFR1, JAK2, DSTYK, GRK1, FGR, MAP2K1, YWHAG, ACVR1B, KSR1, STAT1, YWHAZ, ULK2, CELF4, FGFR2, RASD1, TEC, FRMPD4,
SYK, LTK, OBSCN, LYN, PRKACG, IRAK3, UHMK1, MRE11, MTOR, HOXB1, LRRK1, FER, PRKCB, EIF2AK1, TGFBR1, FES, HCK, CAMKK1, SSR4, EPHB1, SRC, PRKCG, MAST1, LCK, MAP3K10,
SIK1, SGK1, ROCK1, PLK1, BLK, PAK2, ERBB2, CSK, NRK, MAP3K5, SLC25A12, P4HA1, CIT, MAP4K3, CDK18, PRKCD, OXSR1, STK4, MAPK15, CAMK2B, LIMK1, MAP4K5, MAP4K2, PTK2B, YWHAB,
NLRP12, TRIM28, ITK, BRAF, ABL1, RPS6KA2, CSNK1E, CSNK1G2, PKN3, MARK4, ASB10, PRKAR1B, EIF2AK3, DAPK1, PTK6, EPHB3, STK11, MERTK, MAPK3, AURKA, RAD50, TTBK1, DAPK3, ERN1, MAPK6,
CCND1, GSK3B, MAPK12, KALRN, CAMKK2, BMX, PLK3, DNAJA3, EPHA4, IGF1R, PIM1, RET, RAB3A, PRKCZ, TRAF2, NTRK2, PTK2, CDK13, GRB2, BRSK1, MAP3K4, DYRK1A, EIF2AK2, MAP3K1, CDKL5,
ANKK1, PDGFRA, FYN, CAMKV, CAMK1, EGFR, MAPK4, PKN1, LATS2, CDK5R1, TNK2, CCNE1, RIPK1, EPHA7, RAPGEF3, EPHA8, CDK11B, RCN1, MATK, SLC25A1, NEK9, PRKD1, NLK, PKMYT1, PLK5,
MAP3K13, DPM1, JAK1, TNK1, BTK, CSNK2A1, FLT3, AKT1, GRK2, PRKACA, SH2B2, SGK2, ATAD3A, CCND3, MAP2K7, PDPK1, TAOK3, PAK6, DNAJA1, CSF1R, MARK2, SBK2, PRKCE, CHEK1, PPP1CC,
BMPR2, RIPK2, CDK12, AXL, KDR, PHKG2, HSPB1, KSR2, SRMS, SRPK3, RAF1, CSNK2A3, MAPK8IP1, PNCK, SPEG, MYLK, NTRK3, MAP3K11, SOCS1, PDGFRB, EPHA10, NOTCH1, SLC25A11, ROS1, BSN,
KDM6B, BCR, GUCY2D, AMHR2, SFN, PPP1CA, PRKACB, PRKCQ, DAPK2, MAP3K3, GRK5, CDK5, RUNX1T1, RND2, LRRK2, VRK3, MYO3A, ATM, STK25

Kinase: AATK (lemur tail kinase 1)
